# Chromosome 4

Organism: Rattus norvegicus
Source: miEAA, miRBase Chromosomes mature

microRNAs (33):
rno-miR-129-1-3p, rno-miR-129-5p, rno-miR-141-3p, rno-miR-141-5p, rno-miR-148a-3p, rno-miR-148a-5p, rno-miR-182, rno-miR-183-3p, rno-miR-183-5p, rno-miR-196b-3p, rno-miR-196b-5p, rno-miR-200c-3p, rno-miR-200c-5p, rno-miR-29a-3p, rno-miR-29a-5p, rno-miR-29b-1-5p, rno-miR-29b-3p, rno-miR-3553, rno-miR-3556a, rno-miR-3575, rno-miR-3587, rno-miR-489-3p, rno-miR-489-5p, rno-miR-490-3p, rno-miR-490-5p,
rno-miR-592, rno-miR-653-3p, rno-miR-653-5p, rno-miR-671, rno-miR-879-3p, rno-miR-879-5p, rno-miR-96-3p, rno-miR-96-5p
